# INTS4

Organism: Homo sapiens
Source: miEAA, miRTarBase mature

microRNAs (3):
hsa-miR-155-5p, hsa-miR-197-3p, hsa-miR-455-3p
